Organism: Mus musculus
Source: miEAA, miRTarBase mature

microRNAs (1):
mmu-miR-541-5p

microRNA set: Tmem60
